# laminB1 over3

Organism: Homo sapiens
Source: Enrichr library Enrichr Users Contributed Lists 2020
Set type: gene lists contributed by users
Resource: https://maayanlab.cloud/Enrichr

Genes (1465):
AACS, AAMDC, ABCB10, ABCB6, ABCC1, ABCF2, ABCF2-H2BK1, ABHD16A, ABHD5, ABHD6, ABI1, ABRAXAS2, ABTB1, ACADS, ACKR3, ACLY, ACP2, ACSBG1, ACSS2, ACTL6A, ACTR6, ADAM10, ADAM22, ADAM9, ADCY5,
ADD1, ADD3, ADGRB2, ADPGK, AFAP1L2, AGFG2, AGGF1, AGK, AGPAT1, AGPAT4, AHCTF1, AHCYL2, AHSA1, AIG1, AIMP2, AK3, AK6, AKAP1, AKAP11, AKAP12, AKAP6, AKAP8, AKAP9, AKIRIN1, AKTIP,
ALDH1L1, ALDH3A2, ALDH6A1, ALDH9A1, ALG11, ALKBH5, ALS2, ANGEL2, ANGPT1, ANKFY1, ANKMY2, ANO10, ANO6, ANXA5, AP1S2, AP3B2, AP3D1, AP5S1, APLN, APMAP, ARAF, ARB2A, AREL1, ARFGAP1, ARFGAP3,
ARFGEF1, ARFIP1, ARHGAP1, ARHGAP21, ARHGEF10L, ARHGEF26, ARIH2, ARL13B, ARL16, ARL6IP5, ARL8A, ARMCX1, ARPC1A, ARPC1B, ARPC2, ARRB2, ARRDC3, ARSA, ARVCF, ASAH1, ASB13, ASB8, ASNSD1, ASPH, ASTN2,
ATAD3A, ATAD3B, ATAD3C, ATAT1, ATG101, ATG4A, ATP1B1, ATP2A2, ATP6AP2, ATP6V1C1, ATP6V1E1, ATP6V1G1, ATRX, ATXN2, ATXN2L, AUH, AVEN, AZI2, B3GAT1, B4GALT2, B4GALT3, B4GALT5, B4GAT1, BABAM1, BAD,
BAG5, BANF1, BAP1, BARX2, BBC3, BBS9, BBX, BCL7B, BECN1, BET1, BFAR, BICD2, BIRC5, BLOC1S2, BMF, BMI1, BOP1, BPHL, BRD3OS, BRINP2, BRMS1L, BRSK2, BRWD1, BTAF1, BTBD1,
BTBD10, BTBD3, BTG2, C1GALT1C1, C1QBP, C1QL3, CACTIN, CALM2, CAMSAP1, CANT1, CAPN2, CAPN5, CARD19, CARMIL1, CAT, CAV1, CAV2, CBR1, CBR4, CBX3, CCDC117, CCDC174, CCDC190, CCDC32, CCDC43,
CCDC86, CCNA2, CCNB2, CCNC, CCND1, CCNDBP1, CCNI, CCNL2, CCNT2, CCP110, CCPG1, CCT6A, CCZ1, CCZ1B, CD151, CD82, CDC26, CDC27, CDC42BPA, CDC42EP4, CDC5L, CDCA8, CDH10, CDH2, CDH20,
CDK19, CDK2AP2, CDK8, CDKN1A, CDYL, CEBPG, CENPQ, CEP120, CEP63, CEP68, CEP78, CEPT1, CERS2, CGGBP1, CHAC2, CHD2, CHD7, CHERP, CHKA, CHKB, CHMP2B, CHMP7, CHRAC1, CHST7, CHST8,
CHTF8, CHUK, CHURC1, CIPC, CIRSR, CKAP5, CKS1B, CLDN11, CLDN12, CLIC1, CLK4, CLTA, CLTC, CLUH, CMTM3, CMTM6, CNIH1, CNN3, CNOT8, CNRIP1, CNST, CNTRL, COG3, COL1A2, COL9A3,
COMMD1, COMMD3, COMMD3-BMI1, COMMD9, COMT, COPA, COPG1, COPG2, COQ8B, COX18, CPEB2, CPPED1, CPTP, CPXM1, CRBN, CRELD1, CRLS1, CROT, CRYAB, CRYZ, CSE1L, CSNK1D, CSPG5, CSRP2, CSTF1,
CTAGE1, CTAGE15, CTAGE4, CTAGE6, CTAGE8, CTAGE9, CTBP1, CTBP2, CTDSP1, CTNNA1, CTNNA2, CTNNAL1, CTNNB1, CTNNBIP1, CTR9, CTSD, CTSF, CUEDC1, CXXC5, CYB5A, CYB5D2, CYP1B1, DACT3, DAGLB, DBNL,
DCAF11, DCAF15, DCAF4, DCAF4L1, DCAF4L2, DCAF6, DCBLD2, DCK, DCLK1, DCP1A, DCTN1, DCTN6, DDB1, DDIT3, DDOST, DDX17, DDX41, DDX42, DDX59, DDX6, DEDD, DENND4A, DENND5A, DEPDC1B, DERPC,
DGAT1, DGKD, DGKQ, DHODH, DHX37, DISP3, DLD, DLG4, DLST, DMAC1, DMD, DNAJA3, DNAJB11, DNAJC13, DNAJC14, DNAJC8, DNER, DNMT1, DNMT3A, DOCK1, DOCK4, DPH2, DPY19L4, DPY30, DRG1,
DRG2, DSTN, DTNA, DTNBP1, DTX4, DUBR, DUSP12, DUSP16, DUSP7, DYNC1LI1, DYRK1A, DYRK1B, E2F3, E4F1, ECD, ECHS1, ECI1, EDC4, EDNRB, EEF1A1, EEF1A1P5, EEF2, EGFR, EGLN1, EHD3,
EHMT1, EIF2B2, EIF4EBP1, ELAVL3, ELF1, ELOVL5, ELOVL6, ELP2, ELP3, EMB, EMC7, EML2, ENC1, ENHO, ENOPH1, ENOX1, ENPP2, ENPP5, ENTPD6, EPB41, EPC1, EPG5, EPS15L1, EPS8, ERCC3,
ERH, ERI3, ETFDH, ETFRF1, ETNK1, ETV4, ETV5, EWSR1, EXT1, F3, FAABTP, FADS1, FAM114A2, FAM117B, FAM120C, FAM131B, FAM171A1, FAM171A2, FAM181B, FAM193B, FAM20B, FAM234A, FBXO11, FBXO25, FBXO38,
FBXO45, FBXO9, FBXW11, FBXW9, FEZ2, FHL3, FKBP14, FLNA, FLOT2, FMNL2, FNBP4, FNDC4, FNDC5, FOS, FOXRED1, FRMD4A, FRYL, FTH1, FTO, FTSJ3, FUBP3, FUT8, FXR1, FYTTD1, G6PC3,
GAA, GABARAP, GABARAPL2, GABRB1, GAL3ST1, GALNT1, GALNT10, GALNT11, GALNT16, GAPVD1, GATM, GCSH, GFAP, GFM1, GFM2, GGA1, GGH, GID4, GINM1, GINS1, GINS2, GJA1, GLDC, GLIPR2, GLIS2,
GMNN, GMPR, GMPR2, GNA11, GNAO1, GNAS, GNB5, GNPAT, GNS, GOLGA1, GOLGA5, GOLGB1, GOLPH3L, GORASP2, GPATCH2L, GPBP1L1, GPC1, GPC2, GPKOW, GPM6A, GPM6B, GPN3, GPR108, GPR137B, GPR37,
GRB14, GRINA, GRM5, GRSF1, GSK3B, GSN, GSR, GSTZ1, GTF2E1, GTF2F2, GTF2H1, GTF3C4, GTPBP1, GTPBP3, GTPBP4, GZF1, HABP4, HACD2, HADHB, HARS2, HBS1L, HDDC3, HDHD3, HDHD5, HEATR1,
HEPACAM, HERPUD1, HIBADH, HIBCH, HID1, HIRA, HLTF, HMGA1, HMGB3, HMGN3, HMOX1, HNRNPA1, HNRNPA1L2, HNRNPA1L3, HNRNPA3, HOMER3, HS3ST1, HS3ST3B1, HSD17B12, HSD17B4, HSD3B7, HSF1, HSF2, HSPA5, HSPA9,
HUS1, IARS2, ICE1, IDH2, IFITM10, IFITM2, IFITM3, IFNAR2, IFNGR2, IFT122, IFT43, IFT80, IGBP1, IGBP1C, IGFBP2, IGFBP5, IGSF9B, IKBIP, IKBKB, ILF2, INO80, INO80C, INPP5B, INPP5F, INPPL1,
INSC, INSIG1, INSIG2, INTS13, INTS2, INTS4, INTS5, INTS6L, INTS9, IPPK, ITCH, ITGA7, ITGB1, ITGB5, ITM2C, JAKMIP3, JMJD1C, JUN, KANSL3, KAT5, KATNBL1, KBTBD11, KBTBD4, KCNIP3, KCTD20,
KDELR2, KDM1B, KDM3B, KHDRBS3, KIF13A, KIF3B, KLC1, KLF3, KLHDC3, KLHL12, KLHL22, KMT2B, KPNA3, KPNA6, LAGE3, LAMP2, LAMTOR1, LAPTM4A, LARP4B, LARP7, LAS1L, LASP1, LATS1, LATS2, LDHA,
LDLRAD3, LEMD3, LETMD1, LGALS8, LGALSL, LGMN, LHFPL2, LIN54, LIX1, LLGL1, LMNB1, LMTK1, LONP2, LRCH3, LRCH4, LRFN4, LRP3, LRP4, LRP6, LRRC1, LRRC14, LRRC41, LRRC57, LRRC8A, LRRC8C,
LRRC8D, LRRFIP1, LSM12, LSM14B, LTBR, LTV1, LUC7L, LXN, LY6H, LYPLAL1, LYSMD1, LZTS3, M6PR, MAG, MANBAL, MANEAL, MAP2K1, MAP3K11, MAP3K3, MAP3K4, MAP4K2, MAP4K5, MAPK14, MAPT, MARF1,
MAT2B, MATN2, MCCC1, MCEE, MCFD2, MCM6, MCM7, MCRIP2, MCU, MDM4, MECR, MED1, MED11, MED16, MED23, MED24, MED6, MEGF10, MEIS1, MEMO1, MEN1, METTL14, METTL16, METTL9, MEX3C,
MFSD6, MIA2, MICOS10-NBL1, MIDN, MIER2, MIER3, MIS12, MKRN2, MLYCD, MOB3A, MORC3, MORF4L1, MOSPD2, MOXD1, MPDU1, MPDZ, MPI, MPV17, MPV17L, MRGBP, MRM3, MRO, MRPL12, MRPL16, MRPL18,
MRPL3, MRPL55, MRPS2, MRPS21, MRPS23, MRTO4, MSANTD3-TMEFF1, MSANTD4, MSL2, MTA2, MTA3, MTFR1L, MTHFD2, MTMR2, MTMR9, MTX2, MVD, MVK, MXD4, MXRA8, MYBBP1A, MYH10, MYH14, MYL12A, MYL12B,
MYO1E, MYSM1, NAA20, NAA25, NAA60, NAGPA, NAV2, NBL1, NBR1, NCAM2, NCEH1, NCOA4, NCOA5, NCOR1, NDE1, NDN, NDOR1, NDRG3, NDUFB3, NDUFS1, NECAP2, NELFA, NELL2, NFS1, NFYA,
NIFK, NINJ1, NIPA1, NIPA2, NIPSNAP1, NKAIN2, NOP2, NPM1, NPM3, NPTN, NR1D2, NR2C2, NR2F1, NRBP1, NRXN1, NRXN2, NSG1, NSMCE3, NTPCR, NUCB1, NUDCD2, NUDT2, NUDT4, NUDT7, NUP107,
NUP205, NUPR1, NWD1, OAZ1, OCIAD1, ODF2, OGFR, OLFM1, OPCML, OPTN, ORAI1, ORMDL1, OSBPL11, OSBPL1A, OSMR, OTULIN, OXR1, OXSR1, P3H1, P4HTM, PA2G4, PABPN1, PACSIN3, PAF1, PAN3,
PAPOLA, PAPSS1, PAQR8, PARK7, PARVA, PBK, PCDH7, PCED1A, PCGF3, PCID2, PCNX4, PCOLCE2, PCYOX1, PCYT1B, PDCD11, PDCD4, PDCD6, PDE12, PDE4DIP, PDE6D, PDIA4, PDLIM5, PDPK1, PDPK2P, PDPN,
PDXK, PEBP1, PEX11B, PFAS, PFKFB2, PFKM, PGAM1, PGAM4, PGAM5, PHF23, PHF6, PHKB, PHOSPHO2, PHTF1, PHYH, PI4KB, PICK1, PIGA, PIGN, PIGO, PIGT, PIK3R2, PIM3, PINX1, PIP4K2A,
PIP5K1C, PJA1, PKNOX1, PKP4, PLCB3, PLEKHH3, PLK2, PLOD3, PLP1, PLPP2, PLXNB3, PMEPA1, PMP22, PNKD, PNRC1, POFUT1, POGK, POGLUT1, POLDIP3, POLH, POLR1B, POLR1C, POLR3D, PON2, POP1,
POR, PORCN, PPFIBP1, PPIF, PPIL1, PPIL2, PPIL3, PPIP5K2, PPP1R14B, PPP1R15A, PPP1R9B, PPP2CA, PPP2R1B, PPP2R2D, PPP3CC, PPP4R3A, PPP6C, PPT1, PPT2, PRCC, PRCP, PREP, PRICKLE1, PRIM2, PRKAR2A,
PRKCA, PRKCB, PRKD3, PRKRA, PRMT5, PRNP, PROS1, PROX1, PRPF38A, PRPS1, PRPSAP1, PRPSAP2, PRR3, PRRC2B, PRUNE1, PSIP1, PSKH1, PSMD14, PSMD5, PSMD7, PSMF1, PSMG3, PSRC1, PTBP1, PTCD2,
PTGES3, PTK7, PTMS, PTPN23, PTPN9, PTPRS, PTS, PURG, PXDC1, PXK, PXN, PYM1, QDPR, QPCTL, QSOX1, QTRT2, R3HDM4, RAB11FIP3, RAB12, RAB33A, RAB34, RAB40C, RAB8A, RAB8B, RABGGTA,
RABGGTB, RAC1, RAD17, RALB, RALGDS, RALGPS1, RANBP3, RAP2C, RAPGEF1, RBAK, RBBP7, RBL2, RBM17, RBM22, RBM45, RBMX, RBSN, RC3H2, RCAN1, RCAN2, RCCD1, RCE1, RDH10, RECQL5, REEP1,
REEP5, RELT, REV3L, RFNG, RFT1, RFWD3, RFX4, RGCC, RGMA, RGS16, RGS3, RGS7, RHNO1, RHOBTB3, RHOT2, RICTOR, RIDA, RIOK2, RIPK2, RLBP1, RMND5A, RNF10, RNF111, RNF114, RNF115,
RNF126, RNF141, RNF144A, RNF167, RNF180, RNF215, RNF216, RNF220, RNF26, RNF34, RNF38, RNF4, RNF5, RNF8, RNFT2, RNPEP, ROCK1, ROGDI, RPA1, RPAP2, RPL4, RPN1, RPP38, RPS19BP1, RPS6KA2,
RRAGB, RRAS, RRM2, RSPRY1, RSRC1, RSRP1, RSU1, RTCA, RTEL1, RUFY1, RUNDC3A, RUNDC3B, RWDD1, S1PR1, S1PR3, SACK1D, SACM1L, SAE1, SAFB, SAFB2, SALL1, SAMD1, SAT1, SAT2, SBDS,
SBNO2, SCAF1, SCAF8, SCG3, SCG5, SCHIP1, SCPEP1, SDAD1, SDC4, SDF2, SDF2L1, SEC11A, SEC13, SEC14L1, SEC23A, SEC23IP, SEC24B, SEC61A2, SECISBP2, SEH1L, SEL1L3, SELENOF, SELENOP, SELENOS, SELENOW,
SEMA4C, SEMA7A, SENP2, SENP5, SERF2, SERINC5, SERPINE2, SERTAD2, SESN3, SETD2, SETX, SF3B4, SFR1, SFSWAP, SGCE, SGK1, SGK2, SH3BGRL, SH3BP2, SH3GL1, SHISA5, SHKBP1, SHMT2, SHPRH, SIN3B,
SKA2, SLAIN2, SLBP, SLC12A4, SLC17A5, SLC1A3, SLC1A4, SLC22A5, SLC25A11, SLC25A15, SLC25A16, SLC25A25, SLC25A4, SLC25A5, SLC27A1, SLC30A1, SLC30A4, SLC35B2, SLC35B4, SLC35F5, SLC37A4, SLC38A10, SLC39A11, SLC44A2, SLC45A3,
SLC4A4, SLC6A9, SLC7A6, SMAD1, SMAD4, SMAD5, SMAD7, SMARCD2, SMCHD1, SMIM19, SMIM20, SMIM26, SMIM8, SMN1, SMN2, SMNDC1, SMPD1, SMS, SMURF1, SNAP23, SNAP29, SNAP47, SNAP91, SNRNP35, SNRPA,
SNRPB, SNW1, SNX1, SNX11, SNX12, SNX18, SNX25, SNX33, SNX4, SNX5, SNX6, SOCS7, SON, SORD, SORL1, SOS2, SOX8, SPAG7, SPARC, SPARCL1, SPECC1L, SPHK2, SPNS2, SPP1, SPR,
SPRY1, SPSB3, SQLE, SRA1, SRF, SRP14, SRP19, SRP68, SRR, SRRM1, SRRM2, SRSF10, SS18, SS18L2, SSBP2, SSU72, ST3GAL3, STAM2, STARD13, STARD3, STARD7, STAT2, STK3, STK38, STK4,
STK40, STRN4, STT3A, STX12, STX2, STXBP6, SULF2, SUMF1, SUMO2, SUN2, SUPV3L1, SUSD6, SUV39H1, SVBP, SVIP, SYNJ2, SYNPR, TAB1, TAB2, TACC2, TADA1, TADA2A, TAF11, TAF12, TAF2,
TAF6, TANC1, TANGO2, TAPT1, TARDBP, TBC1D10A, TBC1D22B, TBC1D5, TBCEL, TBL1X, TBL1Y, TCAF1, TCERG1, TCF12, TCF19, TCN2, TDP2, TDRD7, TESK2, TEX2, TFCP2, TFEB, TGFBR1, TGOLN2, THAP2,
THAP7, THBS1, THUMPD1, THUMPD3, THY1, TIA1, TIMM21, TIMM23, TIMM23B, TIPARP, TJP1, TLE1, TLE4, TM9SF1, TMEFF1, TMEM109, TMEM128, TMEM132A, TMEM141, TMEM14A, TMEM150A, TMEM165, TMEM175, TMEM178B, TMEM179B,
TMEM185A, TMEM185B, TMEM186, TMEM218, TMEM229A, TMEM230, TMEM259, TMEM38A, TMEM43, TMEM50A, TMEM59, TMEM60, TMEM63A, TMEM63B, TMEM70, TMOD1, TMSB4X, TNFAIP1, TNFRSF19, TNKS2, TNPO3, TOLLIP, TOMM40, TOMM5, TOPORS,
TOR1A, TPM3, TPP2, TPPP3, TPRA1, TPST2, TRAF7, TRAPPC1, TRAPPC10, TRAPPC13, TRAPPC2, TRIB1, TRIB2, TRIM3, TRIM44, TRIM59, TRIM8, TRIM9, TRMT10A, TRMT1L, TRMT61A, TRPC4AP, TRRAP, TSC1, TSC22D1,
TSEN34, TSFM, TSHZ1, TSPAN13, TSPAN14, TSPAN17, TSTD3P, TTC19, TTC3, TTC5, TTC9C, TTLL5, TTYH2, TTYH3, TUBA4A, TUBB3, TUBGCP3, TUFM, TULP4, TUT1, TWNK, TXN2, TXNDC15, TXNDC16, TXNL4B,
UBAC2, UBASH3B, UBE2E2, UBE2E3, UBE3B, UBIAD1, UBLCP1, UBN1, UBQLN1, UBR1, UNC13B, UNC5B, UQCRFS1, UQCRFS1P1, USP10, USP12, USP14, USP19, USP21, USP5, USP8, VAV3, VCF1, VIM, VMA12,
VMP1, VPS25, VPS35, VPS50, VPS53, VPS9D1, WASF1, WASL, WBP1, WBP11, WBP2, WDFY1, WDR11, WDR20, WDR24, WDR3, WDR36, WDR41, WDR45B, WDR47, WDR59, WDR7, WDR81, WDR82, WDR83OS,
WDSUB1, WRAP73, WSCD1, WTAP, WWC2, WWOX, XBP1, XPNPEP1, XPO1, XTBD1, YAP1, YEATS2, YIPF6, YPEL3, YRDC, YTHDC1, ZBTB1, ZBTB43, ZBTB5, ZC3H18, ZCCHC14, ZCCHC17, ZDHHC17, ZDHHC2, ZDHHC5,
ZDHHC6, ZEB1, ZFAND2A, ZFAND2B, ZFP1, ZFP2, ZFP91, ZFYVE1, ZFYVE19, ZFYVE21, ZFYVE26, ZMYM6, ZNFX1, ZSWIM4, ZYX
